Organism: Homo sapiens
Source: PTMsigDB
Category: kinase substrate sites curated by PhosphoSitePlus

Substrates and sites (122):
- PRKN (parkin RBR E3 ubiquitin protein ligase): S131
- IFNAR1 (interferon alpha and beta receptor subunit 1): S532
- JDP2 (Jun dimerization protein 2): T148
- STAT3 (signal transducer and activator of transcription 3): S727
- LAMP2 (lysosome associated membrane protein 2): T213; T211
- SHC1 (SHC adaptor protein 1): S54; T386
- KCNQ2 (potassium voltage-gated channel subfamily Q member 2): S436; S427
- KARS1 (lysyl-tRNA synthetase 1): S49; T52
- GRHL3 (grainyhead like transcription factor 3): T454
- EWSR1 (EWS RNA binding protein 1): T79
- EIF2S1 (eukaryotic translation initiation factor 2 subunit alpha): S52
- BCL2 (BCL2 apoptosis regulator): S87; T56
- NFATC1 (nuclear factor of activated T cells 1): S172
- USF1 (upstream transcription factor 1): T153
- NFATC4 (nuclear factor of activated T cells 4): S168; S170
- SLC6A4 (solute carrier family 6 member 4): T616
- ATF6 (activating transcription factor 6): T166
- PPARGC1A (PPARG coactivator 1 alpha): T263; T299; S266
- EIF2AK2 (eukaryotic translation initiation factor 2 alpha kinase 2): T451
- KHSRP (KH-type splicing regulatory protein): T692
- DDX5 (DEAD-box helicase 5): T446; T564
- TP63 (tumor protein p63): S361; S68; S66; S301
- AIMP2 (aminoacyl tRNA synthetase complex interacting multifunctional protein 2): S156
- DDIT3 (DNA damage inducible transcript 3): S79; S82
- EGFR (epidermal growth factor receptor): T1041; S1039; T693
- SNX27 (sorting nexin 27): S51
- PTPN7 (protein tyrosine phosphatase non-receptor type 7): S93; T66
- EEA1 (early endosome antigen 1): T1392
- CASP3 (caspase 3): S150
- KCNB1 (potassium voltage-gated channel subfamily B member 1): S805; S800
- TRIM28 (tripartite motif containing 28): S473
- SNAI1 (snail family transcriptional repressor 1): S107
- PRKCE (protein kinase C epsilon): S350
- MFF (mitochondrial fission factor): S155
- MYLK (myosin light chain kinase): T978; S947
- RB1 (RB transcriptional corepressor 1): T841; T252; S567; S249; S838
- SLC9A1 (solute carrier family 9 member A1): S726; T718; S723; S729
- BUB3 (BUB3 mitotic checkpoint protein): S211
- MEF2C (myocyte enhancer factor 2C): T300; S387; T293
- HBP1 (HMG-box transcription factor 1): S402
- USP21 (ubiquitin specific peptidase 21): S538
- SKP2 (S-phase kinase associated protein 2): S64
- TP53 (tumor protein p53): S46; S33; S15
- ETV6 (ETS variant transcription factor 6): S257; S22
- HNF4A (hepatocyte nuclear factor 4 alpha): S167
- NCF1 (neutrophil cytosolic factor 1): S348; S345
- FOXC2 (forkhead box C2): S367
- RPS6KA5 (ribosomal protein S6 kinase A5): S360; T581
- RBSN (rabenosyn, RAB effector): S215
- S100A9 (S100 calcium binding protein A9): T113
- MKNK1 (MAPK interacting serine/threonine kinase 1): T214; T209; T250; T255
- ISL1 (ISL LIM homeobox 1): S269
- SOX9 (SRY-box transcription factor 9): S211
- TRIM9 (tripartite motif containing 9): S80; S76
- STAT1 (signal transducer and activator of transcription 1): S727
- SLC6A2 (solute carrier family 6 member 2): T30
- CCND2 (cyclin D2): T280
- BACE1 (beta-secretase 1): S83
- MAFA (MAF bZIP transcription factor A): T57; T134
- ZNHIT1 (zinc finger HIT-type containing 1): T103
- AR (androgen receptor): S651
- RPS6KA4 (ribosomal protein S6 kinase A4): S196
- GJA1 (gap junction protein alpha 1): S279; S282
- CORO1B (coronin 1B): S2
- POU3F2 (POU class 3 homeobox 2): S96; T440; S91
- ESR1 (estrogen receptor 1): S118; S294; T311
- PDX1 (pancreatic and duodenal homeobox 1): S66; S61
- TXNIP (thioredoxin interacting protein): S361
- ZAP70 (zeta chain of T cell receptor associated protein kinase 70): T293
- FOXC1 (forkhead box C1): S241; S272
- GSK3B (glycogen synthase kinase 3 beta): T43; T390; S389
- PAK6 (p21 (RAC1) activated kinase 6): S165
- MDM4 (MDM4 regulator of p53): S314
- ATF2 (activating transcription factor 2): T69; T71
- HSF1 (heat shock transcription factor 1): S307; S303; S326
- DROSHA (drosha ribonuclease III): T274; S300; S255; S221; S355
- RPS27 (ribosomal protein S27): S27
- ELK1 (ETS transcription factor ELK1): S389; S383
- NOS3 (nitric oxide synthase 3): S600; S114
- SMAD9 (SMAD family member 9): T136
- TAB1 (TGF-beta activated kinase 1 (MAP3K7) binding protein 1): T431; S452; S456; S423; S457; S453; S438
- CRYAB (crystallin alpha B): S59
- ELAVL1 (ELAV like RNA binding protein 1): T118; S88
- CDT1 (chromatin licensing and DNA replication factor 1): S391; T402; S411; S491; T406
- F3 (coagulation factor III, tissue factor): S290; S285
- FOXO3 (forkhead box O3): S7; S294; S425; S12; S344
- LIMK1 (LIM domain kinase 1): S310
- CBX4 (chromobox 4): T497
- CDX2 (caudal type homeobox 2): S283
- RBPJ (recombination signal binding protein for immunoglobulin kappa J region): T339
- NR3C1 (nuclear receptor subfamily 3 group C member 1): S226; S203; S211
- MRTFA (myocardin related transcription factor A): S333; S312
- FH (fumarate hydratase): T90
- ELK4 (ETS transcription factor ELK4): S387; S381
- MAPKAPK5 (MAPK activated protein kinase 5): T182
- CDKN1A (cyclin dependent kinase inhibitor 1A): S98; S130; T57
- EZH2 (enhancer of zeste 2 polycomb repressive complex 2 subunit): T367
- PXN (paxillin): S85
- FPR1 (formyl peptide receptor 1): S342
- HTRA2 (HtrA serine peptidase 2): S142
- CASP8 (caspase 8): S347
- GATA2 (GATA binding protein 2): S192
- BCL2L1 (BCL2 like 1): S62
- MAP4 (microtubule associated protein 4): S696; S787
- MEF2A (myocyte enhancer factor 2A): T319; S223; S408; S192; S98; T312; S479; T108; S494
- HSPB1 (heat shock protein family B (small) member 1): S176
- MAPKAPK2 (MAPK activated protein kinase 2): S272; T222; T25; T334
- SREBF1 (sterol regulatory element binding transcription factor 1): S63; T426; S39; T402
- EPS15 (epidermal growth factor receptor pathway substrate 15): S796
- ADAM17 (ADAM metallopeptidase domain 17): T735
- NCOA3 (nuclear receptor coactivator 3): S860; S543; S867; S505
- MAOA (monoamine oxidase A): S209
- KRT8 (keratin 8): S74
- FGFR1 (fibroblast growth factor receptor 1): S777
- TWIST1 (twist family bHLH transcription factor 1): S68
- RBM17 (RNA binding motif protein 17): S222; T71
- AGO2 (argonaute RISC catalytic component 2): S387
- BAZ1B (bromodomain adjacent to zinc finger domain 1B): S158
- CDKN2D (cyclin dependent kinase inhibitor 2D): S66
- NOXA1 (NADPH oxidase activator 1): S239; S282
- KAT5 (lysine acetyltransferase 5): T106; T158
- PIP4K2B (phosphatidylinositol-5-phosphate 4-kinase type 2 beta): S326

Kinase: P38A/MAPK14
